# Usher syndrome type 2D

Organism: Mus musculus
Source: Rat Genome Database disease ontology annotations
Evidence codes: IAGP association of genotype and phenotype; ISO sequence orthology

An Usher syndrome type 2 that has material basis in by homozygous or compound heterozygous mutation in the WHRN gene on chromosome 9q32.

Genes annotated directly (2):
- Ush2a (usherin): ISO from ClinVar PMID:10729113
- Whrn (whirlin): IAGP from MouseDO; ISO from OMIM; ISO from ClinVar PMID:12833159

Identifier: DOID:0110840
Synonyms: USH2D; Usher syndrome, type IID; WHRN-RELATED DISORDERS
Parent terms: is a Usher syndrome type 2
